# (R)-2-hydroxyglutarate dehydrogenase activity

Organism: Danio rerio
Source: Gene Ontology annotations
Aspect: molecular function
Evidence codes: IEA electronic annotation; ISS sequence or structural similarity

Catalysis of the reaction: (R)-2-hydroxyglutarate + acceptor = 2-oxoglutarate + reduced acceptor.

Genes annotated directly (1):
- d2hgdh (D-2-hydroxyglutarate dehydrogenase): enables, IEA; ISS

Identifier: GO:0051990
Synonyms: D-2-hydroxyglutarate dehydrogenase activity
Parent terms: is a oxidoreductase activity, acting on CH-OH group of donors
